Organism: Mus musculus
Source: MSigDB 2026.2.Mm, GO biological process

Members (90):
- Adamts16 (ADAM metallopeptidase with thrombospondin type 1 motif 16)
- Akt1 (Akt serine/threonine kinase 1)
- Arf4 (ARF GTPase 4)
- Arhgap35 (Rho GTPase activating protein 35)
- Atg3 (autophagy related 3)
- Atg5 (autophagy related 5)
- Atmin (ATM interactor)
- Bbs4 (Bardet-Biedl syndrome 4)
- Ccdc88a (coiled coil domain containing 88A)
- Ccp110 (centriolar coiled coil protein 110)
- Cdk10 (cyclin dependent kinase 10)
- Cdkl1 (cyclin dependent kinase like 1)
- Cdkl5 (cyclin dependent kinase like 5)
- Cep120 (centrosomal protein 120)
- Cep128 (centrosomal protein 128)
- Cep135 (centrosomal protein 135)
- Cep97 (centrosomal protein 97)
- Cntrob (centrobin, centrosomal BRCA2 interacting protein)
- Cpap (centrosome assembly and centriole elongation protein)
- Crocc (ciliary rootlet coiled-coil, rootletin)
- Cul3 (cullin 3)
- Cyld (CYLD lysine 63 deubiquitinase)
- Dcdc2a (doublecortin domain containing 2a)
- Dnm2 (dynamin 2)
- Dync2li1 (dynein cytoplasmic 2 light intermediate chain 1)
- Dynll1 (dynein light chain LC8-type 1)
- Dynlt2b (dynein light chain Tctex-type 2B)
- Dzip1 (DAZ interacting protein 1)
- Entr1 (endosome associated trafficking regulator 1)
- Evi5l (ecotropic viral integration site 5 like)
- Fuz (fuzzy planar cell polarity protein)
- Gdi2 (GDP dissociation inhibitor 2)
- Gsk3b (glycogen synthase kinase 3 beta)
- Hap1 (huntingtin-associated protein 1)
- Htt (huntingtin)
- Ift140 (intraflagellar transport 140)
- Ift20 (intraflagellar transport 20)
- Ift46 (intraflagellar transport 46)
- Ift88 (intraflagellar transport 88)
- Intu (inturned planar cell polarity protein)
- Kctd10 (potassium channel tetramerisation domain containing 10)
- Kctd17 (potassium channel tetramerisation domain containing 17)
- Kif24 (kinesin family member 24)
- Lima1 (LIM domain and actin binding 1)
- Limk2 (LIM domain kinase 2)
- Lpar1 (lysophosphatidic acid receptor 1)
- Luzp1 (leucine zipper protein 1)
- Mak (male germ cell-associated kinase)
- Mapk15 (mitogen-activated protein kinase 15)
- Marchf7 (membrane associated ring-CH-type finger 7)
- Mark4 (MAP/microtubule affinity regulating kinase 4)
- Mcidas (multiciliate differentiation and DNA synthesis associated cell cycle protein)
- Mir129-2 (microRNA 129-2)
- Mns1 (meiosis-specific nuclear structural protein 1)
- Mphosph9 (M-phase phosphoprotein 9)
- Noto (notochord homeobox)
- Odad3 (outer dynein arm docking complex subunit 3)
- Odf2 (outer dense fiber of sperm tails 2)
- Odf2l (outer dense fiber of sperm tails 2-like)
- Ppp1r35 (protein phosphatase 1, regulatory subunit 35)
- Pqbp1 (polyglutamine binding protein 1)
- Rab10 (RAB10, member RAS oncogene family)
- Rab11a (RAB11A, member RAS oncogene family)
- Rab11b (RAB11B, member RAS oncogene family)
- Rab11fip3 (RAB11 family interacting protein 3 (class II))
- Rab29 (RAB29, member RAS oncogene family)
- Rabep2 (rabaptin, RAB GTPase binding effector protein 2)
- Rabl3 (RAB, member RAS oncogene family-like 3)
- Rbx1 (ring-box 1)
- Rp1 (retinitis pigmentosa 1 (human))
- Saxo1 (stabilizer of axonemal microtubules 1)
- Sdccag8 (serologically defined colon cancer antigen 8)
- Septin9 (septin 9)
- Syne1 (spectrin repeat containing, nuclear envelope 1)
- Syne2 (spectrin repeat containing, nuclear envelope 2)
- Tapt1 (transmembrane anterior posterior transformation 1)
- Tbc1d30 (TBC1 domain family, member 30)
- Tbc1d7 (TBC1 domain family, member 7)
- Tchp (trichoplein, keratin filament binding)
- Tesk1 (testis specific protein kinase 1)
- Tmem216 (transmembrane protein 216)
- Tmem67 (transmembrane protein 67)
- Trim32 (tripartite motif-containing 32)
- Ttbk2 (tau tubulin kinase 2)
- Usp9x (ubiquitin specific peptidase 9, X chromosome)
- Wdpcp (WD repeat containing planar cell polarity effector)
- Wdr44 (WD repeat domain 44)
- Wrap73 (WD repeat containing, antisense to Trp73)
- Yap1 (yes-associated protein 1)
- Zmynd10 (zinc finger, MYND domain containing 10)

Set: GOBP_REGULATION_OF_CILIUM_ASSEMBLY
regulation of cilium assembly
Exact source: GO:1902017
